microRNA set: 2022-09-09 00:00:00
Species: Mus musculus
Database: miEAA, miRTarBase mature

microRNAs (10):
mmu-miR-185-5p, mmu-miR-3110-5p, mmu-miR-3084-3p, mmu-miR-1904, mmu-miR-3072-3p, mmu-miR-3076-5p, mmu-miR-3473a, mmu-miR-544-3p, mmu-miR-882, mmu-miR-875-5p
